Gene list: PMC6503873-aging-11-101904-s002.xlsx-BL Y Vs BL O-Up-regulated Genes
Species: Homo sapiens
Database: Enrichr library Rummagene signatures
Study: PMC6503873
Set type: gene sets mined from supplementary tables of open-access papers
Resource: https://rummagene.com/

Labelled up (313):
IRS2, RASA3, LONRF2, MRPS6, HSPB6, CHRND, PRR16, CDKN2A, TRAP1, FZR1, CASQ2, USP11, SOD3, GRINA, DDR1, LDB3, KAT7, TPPP3, HCN1, DECR2, ADAMTSL4, ZNF106, RERE, PHF20, CLN6,
PARD3, NINJ2, NFIC, CCDC3, RIN1, GTF2IRD1, KLC2, PARP10, GDNF, NELFB, RBFOX1, SLC1A4, IGF2R, NEO1, RHOBTB2, UBE4B, LTBP3, HDGFL2, USP5, PCIF1, MAP3K7CL, RAB10, LARGE1, DMPK, LATS2,
MYOM2, BHLHE40, ACSS1, LRP1B, FBXO31, CA3, ZNF423, DERL1, HOXC8, CRTAP, HSPB1, SMOC1, CAMSAP1, EIF4G3, PLIN1, PRG4, OBSL1, SCX, NXN, JPH1, FASN, SSH2, FREM2, MYOM1, MYH8,
STAT3, LRCH4, NUCLEOLIN, RGS9BP, MAP2K1, PLA2G4F, HIVEP2, SKAP2, PLXNA1, CUL7, FXR2, SYNPO2, PRX, FHOD3, LSS, NACC1, MCCC1, NFKB2, ASPNAT, GNAS, PFKFB4, RNH1, TENM3, PPP1R15A, ALDH2,
RTL6, P2RX5, KLF5, PEX6, HSPA2, CHRNG, NUDT4, SND1, MAP4, IGFBP5, AARS1, DNAJB6, KLHL40, HTT, THBS4, RNF214, ARMC5, SMAD9, ABCA3, MYL6B, CTSF, PLIN3, TSPAN7, ST3GAL2, SRPK3,
FOXO3, RNF115, ICMT, NOP9, PRUNE2, PLPPR2, PLEKHA4, BICD1, PLEKHF1, PBX1, AXIN2, CDKN1A, PLCD3, LOXL4, WNT9A, MED13L, NPLOC4, BCKDHA, MAST3, GLG1, KDM2A, DPP3, TICAM1, NES, NMRK2,
OXCT1, PTPN23, CDKN2B, RADX, MAGED2, PARM1, SMARCA4, BRD3, ITSN1, ARHGEF4, CHAF1B, NNMT, EPB41L3, CISH, ATP1B4, DYNC1H1, EGLN1, GPAM, ZYX, SEMA6C, JPH2, CYRIB, TBC1D10B, EPHB1, TSC22D1,
RNF19B, FAM50B, EXTL1, ROCK2, KIAA0930, SLC44A2, UBAP2, LMCD1, ESS2, SLMAP, EFEMP1, PKNOX2, TMEM8B, WSCD1, KLF15, RAB11FIP3, MYOZ2, AUTS2, PPP1R3F, SOX9, ARID5A, JPT1, NUDT19, CFAP61, POLG,
MYBBP1A, APLN, PPARD, CRIM1, SIM1, NUP98, PIK3R2, VGLL2, ZC3H3, PADI2, GTF3C1, GIPC1, BGN, CYB5R3, PGPEP1, KLF13, STXBP5, FOXJ2, PBXIP1, SRGAP3, ZBTB42, VARS1, TLN2, ZNF853, PCM1,
MTURN, ALDH6A1, TLE1, KCNC4, HSPA1B, PTK2B, HTATSF1, DOK5, MAGED1, ERBB2, PLXNB2, ATP11A, RAB23, ANKRD2, CACNG6, KCNJ18, RBM42, CAPN1, MAP1A, NFATC1, CELSR2, STK11, CACNB1, PKD1, CHERP,
UNC13C, SAMD1, STRIP2, PELP1, PWWP3B, MRAS, ELL, ZNF385B, TBC1D24, CTF1, TRIM28, CEBPA, MAFA, PKP2, CTSB, THSD4, CSPG4, TMEM178B, KDM1B, RAPGEF1, MEF2C, LIG1, CACNA1S, R3HDM1, KHDRBS3,
SPSB1, MVB12B, CRKL, PLXNA3, DOP1B, CHAD, DDB1, NCAM1, FANCE, PC, INSYN1, BLTP3A, ITPK1, DHCR24, FOXRED2, PACS1, PTPN21, PFKFB2, LRFN4, SMAD3, HSPA1A, AMOTL1, ARHGAP10, ABCF1, UBQLN4,
RAB15, FEZ2, LIMCH1, DCPS, ABLIM2, ACTC1, CUX1, ALDH4A1, SCAP, KCNQ5, PRPH2, KCNJ12, HABP4
